sequence-specific single stranded DNA binding
Macaca mulatta, Gene Ontology annotations

Binding to single-stranded DNA of a specific nucleotide composition.

Identifier: GO:0098847
Parent terms: is a single-stranded DNA binding; is a sequence-specific DNA binding
Child terms with annotated genes: single-stranded telomeric DNA binding (13)
Aspect: molecular function
Evidence codes: IEA electronic annotation

Genes annotated directly (1):
- PCBP1 (poly(rC) binding protein 1): enables, IEA

Further genes annotated to more specific terms (13):
POT1, HNRNPA1, TERF1, CTC1, RPA2, A0A5F7ZUD2, RPA1, TERF2IP, HNRNPA2B1, NABP2, STN1, TERF2, RAD50
